# PMC10247733-41408 2023 863 MOESM2 ESM.pdf-383-PGR PGR

Organism: Homo sapiens
Source: Enrichr library Rummagene transcription factors
Set type: gene sets mined from supplementary tables of open-access papers
Resource: https://rummagene.com/

Genes (40):
JADE1, JADE2, JADE3, PGRMC1, PGRMC2, PGS1, PHACTR1, PHACTR2, PHACTR3, PHACTR4, PHAX, PHB1, PHB2, PHC1, PHC2, PHC3, PHEX, PHF1, PHF10, PHF11, PHF12, PHF13, PHF14, PHF19, PHF2,
PHF20, PHF20L1, PHF21A, PHF21B, PHF23, PHF3, PHF5A, PHF6, PHF7, PHF8, PHGDH, PHGR1, PHIP, PHKA1, PHKA2

Study: PMC10247733
